Organism: Homo sapiens
Source: Harmonizome dataset DisGeNET Gene-Disease Associations
Set type: disease
Association: gene-disease associations curated from genetic association studies
Measurement: genetic association by data aggregation from genome-wide association and other genetic association studies

Genes (12):
- LBR (lamin B receptor)
- LIMK1 (LIM domain kinase 1)
- RFC2 (replication factor C subunit 2)
- SLCO1B1 (solute carrier organic anion transporter family member 1B1)
- SLCO1B3 (solute carrier organic anion transporter family member 1B3)
- ELN (elastin)
- ABCC2 (ATP binding cassette subfamily C member 2)
- CLIP2 (CAP-Gly domain containing linker protein 2)
- BAZ1B (bromodomain adjacent to zinc finger domain 1B)
- TBL2 (transducin beta like 2)
- GTF2IRD1 (GTF2I repeat domain containing 1)
- GTF2I (general transcription factor IIi)

Gene set: Abnormality Of The Gastric Mucosa
An abnormality of the gastric mucous membrane. (Human Phenotype Ontology, HP_0004295)
Link: https://www.disgenet.org/browser/0/1/0/C4025362
